Organism: Mus musculus
Source: CellMarker 2.0
Tissue: Primary visual cortex
Condition: normal

Marker genes (5):
- Enpp6 (ectonucleotide pyrophosphatase/phosphodiesterase 6): experiment (PMID 35063073)
- Lhfpl3 (lipoma HMGIC fusion partner-like 3): experiment (PMID 35063073)
- Mog (myelin oligodendrocyte glycoprotein): experiment (PMID 35063073)
- Sox10 (SRY (sex determining region Y)-box 10): experiment (PMID 35063073)
- St18 (suppression of tumorigenicity 18): experiment (PMID 35063073)

Cell type: Oligodendrocyte, Primary visual cortex
Cell Ontology: CL:0000128
Papers: Vision-dependent specification of cell types and function in the developing cortex. Cell 2022 (PMID 35063073)
